Organism: Caenorhabditis elegans
Source: WormEnrichr library GO Biological Process AutoRIF
Set type: genes linked to the term through PubMed papers that mention both

Genes (68):
- catp-6 (Cation-transporting ATPase 13A3;Cation-transporting P-type ATPase N-terminal domain-containing protein;putative cation-transporting ATPase catp-6)
- rme-8 (J domain-containing protein)
- myrf-2 (Myelin regulatory factor homolog 2, N-terminal)
- ced-5 (Dedicator of cytokinesis protein 1)
- slo-1 (BK channel;Calcium-activated potassium channel slo-1)
- lmp-1 (LAMP family protein lmp-1)
- rab-5 (small monomeric GTPase)
- daf-4 (Cell surface receptor daf-4;Serine/threonine-protein kinase receptor;receptor protein serine/threonine kinase)
- flcn-1 (Folliculin;Folliculin DENN domain-containing protein;UDENN FLCN/SMCR8-type domain-containing protein)
- pcca-1 (Propionyl-CoA carboxylase alpha chain, mitochondrial)
- mel-26 (Protein maternal effect lethal 26;Protein roadkill)
- let-60 (Ras protein let-60)
- sid-1 (Systemic RNA interference defective protein 1)
- dli-1 (Dynein light intermediate chain)
- sma-6 (Serine/threonine-protein kinase receptor sma-6)
- slo-2 (RCK N-terminal domain-containing protein)
- dys-1 (Dystrophin;Dystrophin-1)
- ceh-34 (Homeobox protein ceh-34)
- daf-16 (Forkhead box protein O)
- tbc-10 (Rab-GAP TBC domain-containing protein)
- rme-4 (UDENN domain-containing protein)
- gck-1 (Germinal center kinase 1;non-specific serine/threonine protein kinase)
- unc-40 (Netrin receptor unc-40)
- unc-84 (Nuclear migration and anchoring protein unc-84)
- unc-108 (Ras-related protein Rab-2)
- swip-10 (Metallo-beta-lactamase domain-containing protein 1)
- sup-17 (Disintegrin and metalloproteinase domain-containing protein 10 homolog)
- rad-51 (DNA repair protein RAD51 homolog)
- tsp-14 (Tetraspanin-14)
- sep-1 (Separin homolog sep-1)
- dyn-1 (Dynamin)
- mai-1 (ATPase inhibitor mai-1, mitochondrial)
- hgrs-1 (Hepatocyte growth factor-regulated tyrosine kinase substrate)
- rrf-1 (RNA-directed RNA polymerase)
- catp-7 (Cation-transporting ATPase)
- fpn-1.1 (Solute carrier family 40 member)
- cua-1 (P-type Cu(+) transporter)
- ced-2 (Cell death abnormality protein 2;SH3 domain-containing protein)
- ina-1 (Integrin alpha ina-1)
- gcy-9 (Receptor-type guanylate cyclase gcy-9)
- zyg-12 (Zygote defective protein 12)
- catp-5 (Cation-transporting ATPase;Cation-transporting ATPase catp-5)
- Y54E10BR.2 (ADP-ribosylation factor-related protein 1)
- fan-1 (Fanconi-associated nuclease;Fanconi-associated nuclease 1 homolog)
- mai-2 (ATPase inhibitor mai-2, mitochondrial)
- dbl-1 (Protein dbl-1)
- vps-35 (Vacuolar protein sorting-associated protein 35)
- snx-1 (PX domain-containing protein)
- ced-1 (Cell death abnormality protein 1)
- arf-1 (ADP-ribosylation factor 1-like 2)
- chup-1 (Cholesterol uptake protein 1)
- pccb-1 (Propionyl-CoA carboxylase beta chain, mitochondrial)
- mif-3 (MIF-like protein mif-3)
- snx-3 (Sorting nexin-3)
- eya-1 (Protein phosphatase eya-1)
- unc-50 (Protein unc-50)
- rab-35 (Ras-related protein Rab-35)
- cccp-1 (CARD domain-containing protein)
- sun-1 (Sun domain-containing protein 1)
- fath-1 (Fatty acid 2-hydroxylase)
- cash-1 (Striatin N-terminal domain-containing protein)
- syx-4 (Putative syntaxin-4)
- tsp-12 (Tetraspanin-12)
- vab-3 (Paired box protein 6 homolog)
- arf-6 (ADP-ribosylation factor 6)
- myrf-1 (Myelin regulatory factor homolog 1, N-terminal)
- evl-20 (ADP-ribosylation factor-like protein 2)
- F21D5.3 (Multicopper oxidase;Plastocyanin-like domain-containing protein)

Gene list: protein targeting to membrane (GO:0006612)
